PMC10245467-mmc3.pdf-89-ZNF138 ZNF138
Homo sapiens, Enrichr library Rummagene transcription factors

Study: PMC10245467
Set type: gene sets mined from supplementary tables of open-access papers
Resource: https://rummagene.com/

Genes (56):
- ADCY9 (adenylate cyclase 9)
- AKIRIN2 (akirin 2)
- ATXN7 (ataxin 7)
- BAG4 (BAG cochaperone 4)
- BET1 (Bet1 golgi vesicular membrane trafficking protein)
- C1QC (complement C1q C chain)
- CDK19 (cyclin dependent kinase 19)
- CFC1 (cryptic, EGF-CFC family member 1)
- CFC1B (cryptic, EGF-CFC family member 1B)
- CLEC1A (C-type lectin domain family 1 member A)
- CRLF3 (cytokine receptor like factor 3)
- DCTN1 (dynactin subunit 1)
- DMRT1 (doublesex and mab-3 related transcription factor 1)
- EEIG1 (estrogen-induced osteoclastogenesis regulator 1)
- FAM120B (family with sequence similarity 120 member B)
- FAM131C (family with sequence similarity 131 member C)
- GBE1 (1,4-alpha-glucan branching enzyme 1)
- GGA2 (golgi associated, gamma adaptin ear containing, ARF binding protein 2)
- GTF2H3 (general transcription factor IIH subunit 3)
- IBTK (inhibitor of Bruton tyrosine kinase)
- IRX5 (iroquois homeobox 5)
- LMCD1 (LIM and cysteine rich domains 1)
- MED20 (mediator complex subunit 20)
- MEI1 (meiotic double-stranded break formation protein 1)
- NAT8 (N-acetyltransferase 8 (putative))
- NAT8B (N-acetyltransferase 8B (putative, gene/pseudogene))
- NLRP5 (NLR family pyrin domain containing 5)
- NT5DC2 (5'-nucleotidase domain containing 2)
- OR10G2 (olfactory receptor family 10 subfamily G member 2)
- OR8U1 (olfactory receptor family 8 subfamily U member 1)
- OR8U9 (olfactory receptor family 8 subfamily U member 9)
- PKM (pyruvate kinase M1/2)
- PLA2G6 (phospholipase A2 group VI)
- POLD4 (DNA polymerase delta 4, accessory subunit)
- POLR2H (RNA polymerase II, I and III subunit H)
- PPFIA2 (PPFI scaffold protein A2)
- PSMA4 (proteasome 20S subunit alpha 4)
- RBM14 (RNA binding motif protein 14)
- RBM14-RBM4 (RBM14-RBM4 readthrough)
- RNASET2 (ribonuclease T2)
- RNPC3 (RNA binding region (RNP1, RRM) containing 3)
- RPL26 (ribosomal protein L26)
- RPL26L1 (ribosomal protein L26 like 1)
- TAS2R40 (taste 2 receptor member 40)
- THOP1 (thimet oligopeptidase 1)
- THTPA (thiamine triphosphatase)
- TMEM161B (transmembrane protein 161B)
- TNFSF18 (TNF superfamily member 18)
- TYSND1 (trypsin like peroxisomal matrix peptidase 1)
- XCL1 (X-C motif chemokine ligand 1)
- XCL2 (X-C motif chemokine ligand 2)
- ZBTB45 (zinc finger and BTB domain containing 45)
- ZC3H11A (zinc finger CCCH-type containing 11A)
- ZC3H11B (zinc finger CCCH-type containing 11B)
- ZNF557 (zinc finger protein 557)
- ZNF558 (zinc finger protein 558)
